Organism: Mus musculus
Source: CellMarker 2.0
Tissue: Lung
Condition: normal

Marker genes (2):
- Cd34 (CD34 antigen): experiment (PMID 33705684)
- Ednrb (endothelin receptor type B): experiment (PMID 33705684)

Cell type: Capillary cell, Lung
Papers: Generation of Pulmonary Endothelial Progenitor Cells for Cell-based Therapy Using Interspecies Mouse-Rat Chimeras. American journal of respiratory and critical care medicine 2021 (PMID 33705684)
